Organism: Homo sapiens
Source: Probes & Drugs

Targets (7):
- ALDH1A1 (aldehyde dehydrogenase 1 family member A1): biochemical pActivity 5.65
- KMT2A (lysine methyltransferase 2A): biochemical pActivity 5.1
- MAPT (microtubule associated protein tau): biochemical pActivity 6.3
- MEN1 (menin 1): biochemical pActivity 5.1
- POLB (DNA polymerase beta): biochemical pActivity 4.5
- TGR: biochemical pActivity 4.3
- THRB (thyroid hormone receptor beta): biochemical pActivity 4.53

Compound: PD225979
